# PMC6978517-41467 2019 14262 MOESM4 ESM.xls-Down-regulated genes-Unnamed 10

Organism: Homo sapiens
Source: Enrichr library Rummagene signatures
Set type: gene sets mined from supplementary tables of open-access papers
Resource: https://rummagene.com/

Labelled down (666):
AASDHPPT, ABHD17B, ABLIM1, ABTB2, ACOT11, ACOT7, ACTR1A, ACTR3, ADAM10, ADAM15, ADCK2, ADGRG6, ADM, ADORA1, ADORA2B, ADRM1, AGFG2, AGPAT2, AGPAT3, AIF1L, AIMP2, AKAP1, AKR1B1, ALDH16A1, ALDH3B1,
AMBRA1, ANKEF1, ANKMY2, ANP32A, ANP32CP, ANXA1, AOPEP, AP1S3, AP2S1, AP4S1, APBB1, API5, APIP, APPL1, AQP3, ARF3, ARHGAP18, ARHGAP22, ARHGAP27, ARHGAP32, ARHGAP35, ARHGEF3, ARID5B, ARL6IP5, ARPC3,
ASB9, ASCC1, ATP11A, ATP6V0E1, ATP6V0E2, ATPSCKMT, B3GNT5, B4GALT5, BABAM2, BAD, BAG1, BCL11B, BCL9, BCL9L, BDNF, BEND6, BMP7, BMPR1A, BNIP3, BNIP3L, BRAT1, BRCA1, BRMS1, BRSK2, BZW2,
C2CD3, C2CD5, CALB2, CALM3, CAMK2G, CAPN1, CAPRIN1, CASP6, CAVIN1, CAVIN3, CBFA2T3, CBX3, CCAR1, CCDC18, CCDC47, CCDC82, CCDC85C, CCDC86, CCDC91, CCNJL, CCNYL1, CCNYL2, CCNYL3, CCT2, CD2AP,
CD44, CD81, CDC42EP2, CDC42EP4, CDC42SE2, CDH1, CDH3, CDK2AP2, CDK5, CDK9, CDS1, CEP41, CFAP36, CFAP44, CFAP68, CFL1, CGN, CHCHD2, CHCHD2P9, CHD9, CHDH, CHEK1, CHMP3, CHRNA5, CLP1,
CLPTM1, CNOT12, CNOT4, CNP, COL4A6, COMMD9, COMTD1, COTL1, CPSF3, CPT1A, CPTP, CPVL, CRACR2A, CRYBG3, CSPP1, CSTPP1, CTBP2, CTNNAL1, CTR9, CTSD, CTXN1, CUL1, CUL4B, CUX1, CXADR,
CYB561A3, CYREN, CYSRT1, DAB2IP, DBI, DDIT4, DDR1, DDX1, DDX49, DDX6, DEK, DENND2B, DENND4C, DGAT2, DGKG, DGKZ, DHCR24, DHX40, DHX9, DNAAF3, DNAAF5, DNAJB6, DNAJC5, DNER, DOK3,
DOP1A, DPY19L1, DPYSL2, DPYSL5, DST, DSTN, DTWD2, DTX2, DTX4, DYNC2I2, DYNLL2, ECD, ECE1, ECHS1, EEF1A2, EEIG1, EGLN3, EHD1, EIF2AK1, EIF3B, EIF4EBP2, EIF4H, EIF5A, EIF5AL1, EIF6,
ELF3, ELOA, ELOVL6, EMC10, ENHO, EPB41L4A, EPB41L4B, EPC2, EPCAM, EPHB4, EPHB6, EPN1, EPOP, ERC1, ERF, EVA1C, FADD, FAM13B, FAM43A, FBXL18, FBXO11, FBXO2, FDX1, FEN1, FH,
FJX1, FKBP1A, FKBP1C, FNBP1L, FRK, FTH1, FZD1, FZD3, G6PC3, G6PD, GALNT7, GATA3, GDAP1, GLB1L2, GNAI2, GNE, GPI, GPR87, GSTCD, GTF2A1, GTF3A, H2AX, HACD2, HADHA, HELLS,
HELZ, HNRNPLL, HOXA10, HOXA2, HOXA3, HOXA7, HPCAL1, HRAS, HS6ST1, HTATIP2, IDE, IDH1, IFT22, IFT46, ILRUN, IMPDH1, IQCE, ITGB8, ITM2C, ITPK1, ITPRIP, JPT1, JUP, KAT5, KBTBD4,
KCNK5, KDM1A, KDM2A, KIAA1549, KIF18A, KIFBP, KRT18, KRT8, KRT80, KTN1, L3MBTL3, LAMTOR1, LASP1, LCMT2, LCOR, LDAH, LDHA, LDLRAD3, LGALS3, LGALS3BP, LIMK1, LIPA, LIPH, LMBR1, LNPK,
LRRC42, LRRC61, LSM5, LSR, LTBP1, LTBP3, LY6E, MACF1, MACROH2A2, MAD1L1, MAGI1, MAP4K3, MAP7D1, MAPK13, MAPKAPK3, MAPRE2, MARCKSL1, MARVELD3, MB21D2, MBD2, MBNL3, MBOAT7, MCAT, MCFD2, MCM7,
MCMBP, MEA1, MED16, MEGF8, MEST, METTL9, MFHAS1, MGST2, MICU1, MINDY2, MINDY3, MINPP1, MISP, MKRN1, MKRN4P, MKX, MLLT10, MLLT3, MOB1A, MOSPD3, MPDU1, MPHOSPH10, MPZL2, MRM2, MRPL11,
MRPL21, MRPL32, MRPS2, MSH3, MSRA, MTDH, MTHFD1, MTMR2, MTUS1, MYCBP, MYLIP, MYO10, MYO1B, MYO5C, NACC1, NACC2, NAT10, NCOR2, NECTIN1, NEDD4L, NETO2, NFE2, NHSL1, NME1, NOL4L,
NPAT, NR2F1, NR3C1, NRBP1, NREP, NUDCD3, NUP210, NUP62, NXN, OAS1, ODC1, OLA1, ORAI2, OSBPL11, P2RY2, PACS1, PAFAH1B2, PANX1, PARD3, PARP1, PARVA, PBX1, PC, PCDH1, PCYOX1,
PCYT1A, PDGFRL, PDIA6, PDLIM1, PEBP1, PELI2, PEX13, PFKFB4, PGAM1, PGAM4, PGD, PGK1, PGM1, PGM2L1, PGRMC1, PHF12, PHKB, PHLDB1, PHRF1, PHTF2, PIK3C2B, PLOD2, PLPBP, PLPP2, PLS1,
POGLUT3, POLE3, POLR2J, POLR2J2, POLR2J3, POLR2L, POLR3H, POP7, POR, PPIF, PPM1G, PPME1, PPP1CA, PPP1CB, PPP1R14B, PRAG1, PRCC, PRDM11, PRELID1, PRKAR1B, PRKAR2B, PRKCH, PRMT6, PRPF19, PRPF40A,
PRXL2B, PSMC2, PSMC3, PSMD1, PSMD12, PSMD13, PSMD14, PTBP3, PTGES, PTGES2, PTP4A2, PTPA, PTPN12, PTTG1IP, PUDP, PWWP2B, PXN, QSER1, RAB17, RAB38, RAC1, RAD23B, RAD51C, RANBP2, RAPGEF1,
RAPGEFL1, RBM45, RBP1, RC3H1, RCN1, RDX, REPIN1, REPS1, RFC2, RFFL, RHOD, RHOG, RHOU, RHOV, RIDA, RMI1, RNF103-CHMP3, RNF141, RNF167, RNF20, RNPEP, ROCK2, ROR2, RPN2, RTKN2,
RTN3, RWDD2B, RXRA, S100A10, S100A14, S100A4, SAAL1, SAC3D1, SAMD15, SASH1, SBK1, SCRN3, SDC1, SDCCAG8, SEMA3C, SEPTIN7, SEPTIN9, SERINC2, SET, SETSIP, SFR1, SGPL1, SH2D4A, SH3BP4, SH3KBP1,
SH3RF2, SHOC2, SHTN1, SKAP2, SLC16A3, SLC1A3, SLC1A5, SLC24A1, SLC25A23, SLC25A24, SLC29A1, SLC29A3, SLC2A1, SLC30A6, SLC30A9, SLC35F2, SLC35F6, SLC44A1, SLC4A2, SLC52A3, SMG7, SNX10, SNX12, SNX17, SP3,
SPACDR, SPATS2L, SPECC1, SPINT1, SPRED2, SRBD1, SRPX, SRSF8, SSBP3, SSC4D, SSH2, SSRP1, ST14, STAG1, STARD3NL, STIM1, STMP1, STRBP, STXBP5, SUMF1, SUMO1, SYT12, SYT7, SYTL2, TANC2,
TBL1X, TBL1XR1, TBL1Y, TCEA3, TEX261, TEX9, TFDP1, TFDP3, TFR2, THADA, TIMM10, TIRAP, TLN2, TMEM109, TMEM127, TMEM9, TMEM98, TMUB1, TNFRSF21, TNIK, TNRC18, TNS3, TOMM40, TPGS2, TPM3,
TRERF1, TRIM24, TRIM62, TRIM66, TRIP6, TRMT112, TSC22D3, TSPAN14, TSPAN6, TSSC4, TTC7A, TTYH3, TXNL1, UBE2E1, UBE2F, UBE2H, UBR3, UBXN2B, UCN2, UFSP2, UGP2, ULK4, UMPS, URM1, USP39,
USP6NL, VASP, VDR, VOPP1, WARS1, WASF1, WDFY3, WDR54, WWC1, WWOX, YDJC, YKT6, ZBTB38, ZC3HC1, ZDHHC12, ZFHX3, ZHX1, ZKSCAN5, ZNF107, ZNF208, ZNF267, ZNF385A, ZNF395, ZNF398, ZNF488,
ZNF580, ZNF609, ZNF664, ZNF729, ZNF777, ZNF780A, ZNF836, ZNF841, ZNF91, ZNF99, ZNG1A, ZNG1B, ZNG1C, ZNG1E, ZNG1F, ZW10

Study: PMC6978517
